Organism: Mus musculus
Source: Mouse Genome Informatics, Mammalian Phenotype annotations of single-gene genotypes

Genes whose perturbation gives this phenotype (18):
- Aspa (aspartoacylase): Aspa<nur7>/Aspa<nur7> PMID:18987190; Aspa<tm1Mata>/Aspa<tm1Mata> PMID:10894262; Aspa<tm1a(EUCOMM)Wtsi>/Aspa<tm1a(EUCOMM)Wtsi> PMID:21625469; 1 more
- Atrn (attractin): Atrn<mg-3J>/Atrn<mg-3J> PMID:12560552
- Cd40lg (CD40 ligand): Cd40lg<tm1Imx>/Cd40lg<tm1Imx> PMID:15071493
- Coq9 (coenzyme Q9): Coq9<tm1.1Lcl>/Coq9<tm1.1Lcl> PMID:23255162
- Fig4 (FIG4 phosphoinositide 5-phosphatase): Fig4<plt1>/Fig4<plt1> PMID:22581779; Fig4<plt1>/Fig4<plt1> PMID:21655088
- Gli3 (GLI-Kruppel family member GLI3): Gli3<Pdn>/Gli3<Pdn> PMID:2323034
- Hltf (helicase-like transcription factor): Hltf<tm1.2Geno>/Hltf<tm1.2Geno> PMID:23826137
- Mgrn1 (mahogunin, ring finger 1): Mgrn1<md-nc>/Mgrn1<md-nc> PMID:12560552
- Ndufs4 (NADH:ubiquinone oxidoreductase core subunit S4): Ndufs4<tm1.1Rpa>/Ndufs4<tm1.1Rpa> PMID:20534480
- Nfe2l2 (nuclear factor, erythroid derived 2, like 2): Nfe2l2<tm1Ywk>/Nfe2l2<tm1Ywk> PMID:17525273
- Ppargc1a (peroxisome proliferative activated receptor, gamma, coactivator 1 alpha): Ppargc1a<tm1Brsp>/Ppargc1a<tm1Brsp> PMID:15454086
- Prnp (prion protein): Prnp<tm3Lnq>/Prnp<tm3Lnq> PMID:23959875; Prnp<em2.1(Prnp*D178N)Jwat>/Prnp<em2.1(Prnp*D178N)Jwat> PMID:39087478; Prnp<em3.1(Prnp*E200K)Jwat>/Prnp<em3.1(Prnp*E200K)Jwat> PMID:39087478
- Ptgdr (prostaglandin D receptor): Ptgdr<tm1Sna>/Ptgdr<tm1Sna> PMID:28630327
- Sod2 (superoxide dismutase 2, mitochondrial): Sod2<tm1Cje>/Sod2<tm1Cje> PMID:9462746
- Sox10 (SRY (sex determining region Y)-box 10): Sox10<gt>/Sox10<gt> PMID:3855546; Sox10<gt>/Sox10<+> PMID:3855546; Sox10<gt>/Sox10<gt> PMID:25399070
- Tmem106b (transmembrane protein 106B): Tmem106b<em1Damme>/Tmem106b<em1Damme> PMID:32160553; Tmem106b<tm2b(KOMP)Wtsi>/Tmem106b<tm2b(KOMP)Wtsi> PMID:32160553
- Vac14 (Vac14 homolog (S. cerevisiae)): Vac14<ingls>/Vac14<ingls> PMID:19037259
- Zfp597 (zinc finger protein 597): Zfp597<tm1Hnawa>/Zfp597<+> PMID:19968752

Phenotype: spongiform encephalopathy
a neurodegenerative state characterized by the appearance of large vacuolated areas in the brain cells, resembling a sponge
Identifier: MP:0002654
Synonyms: spongiform degeneration
Parent terms: is a neurodegeneration
